Set: hsa-miR-3135b
Species: Homo sapiens
Database: Harmonizome dataset TargetScan Predicted Conserved microRNA Targets
Link: http://www.targetscan.org/cgi-bin/targetscan/vert_70/targetscan.cgi?mirg=hsa-miR-3135b
Set type: microRNA
Association: target gene-microRNA associations predicted using conserved miRNA seed sequences
Measurement: association by computational motif search

Genes (316):
MLN, MICOS10, TTC21B, TPD52L1, TRPM7, PPM1A, SNX13, ATG7, VIPR2, METTL8, SLC10A1, KATNB1, COQ10B, DNM1L, SLITRK2, NSFL1C, CDK19, RNF41, UPF2, PTPRD, KCTD5, RAP2C, OPTC, COG2, KLHL31,
POU2F2, KLF9, ZMYND19, SRRM4, PXDC1, TRPC3, LIMD2, EPB41L1, ETF1, FAAP20, PALM2AKAP2, CSNK1G1, ANK2, ZKSCAN8, FNBP1L, CAPN6, RNF31, CCNI2, MSANTD1, DCDC2B, RBBP5, FAM194C, MED11, CAMK2A, TXNL4A,
DAPK2, ZNF106, TMEM185A, CASR, PXN, L1CAM, KDM2B, NOL12, STMN4, NOS1, ADIPOR2, CELF4, TMEM164, FRS2, AKNA, RASL12, NCDN, ALG9, SDC4, PAX7, BCKDK, COL8A2, ECE2, HOXB3, SENP1,
SYP, OPN1MW, SEC62, RNF150, SP2, SMIM11, PRR9, MCRS1, RPL22, PDGFRB, SLC6A17, UBE2QL1, HCN4, TDRKH, CSMD2, ZNF282, PKN2, RTL5, HIVEP1, KCTD2, PPP1R9B, POLR3D, ELK1, GRIN3A, PTCHD1,
CAPRIN1, PPP4R3A, ITCH, SUSD6, BICRAL, SPIN4, BMF, FOXN3, STUM, PACS1, MARCKSL1, RORC, LAMTOR3, GPRC5C, TBX18, SENP6, PFKFB4, SHB, HDLBP, KIAA1549L, EPHA10, SRF, RNF5, NXT2, TSPAN33,
MAFG, KLC2, AHNAK, TMEM130, MAPK1, CIAPIN1, MEGF11, CDCA8, TSC22D2, RHOF, EGLN2, FUBP1, GRIN2D, GNG12, IQSEC2, KAT2A, ENO2, PLXDC1, CREG1, ABCC1, PAX8, SEZ6, CREB1, TMEM170B, SPTBN1,
PPP3R1, CEP63, GDF11, NALF2, CPA4, SLC22A23, PLEKHA8, CCND1, ZNF740, EMC10, NRP2, MRPS25, PYGO2, ZC3H10, PDIA6, LCOR, EFNB3, FBXO11, TNNI1, SALL2, NOCT, FGF7, GABBR2, MAP3K11, PIK3R3,
SLC6A4, ESRRA, DUSP19, GNAI2, ELOF1, ITSN1, NYNRIN, STX1A, POU2F1, RBM20, RAP1GAP2, LRP4, DNAAF9, ARL3, MDGA1, MTCH1, CLCNKB, DPP8, CLCNKA, FAM78A, TIMM22, BEGAIN, CAMK2G, DGKI, IL17REL,
NGFR, SLC35B4, PRKD3, GRIA1, NCSTN, TMEM121B, HES7, LPIN3, GREM2, CADM3, ZC2HC1C, PBX1, FBXO41, ZC3H7B, MYO19, TRHDE, ELL2, TFDP2, LOC100130705, KCNE5, MAZ, IGFBP5, CREBL2, BCL11A, IRAG1,
FBXL20, LRP8, HPCAL4, MMP14, TLDC2, GSDMA, PITPNM3, THRA, PPARD, VAT1, HTR4, QSOX1, ABR, METAP2, NOL4L, CALM3, PHLDB1, ZDHHC22, E2F6, SHANK3, TNRC6C, TANGO6, SLC39A13, ZFHX2, JPH3,
PXMP4, ZNF385A, PKM, TBC1D15, PELI3, ARF3, IVD, PTPRB, SYNJ2BP, NKAIN1, PPM1L, BTBD7, CPD, UBASH3B, SIRPA, PURB, C2orf68, RTL6, NFIX, UTP25, AAK1, ATXN1L, KCNH1, ZNF618, EDNRB,
LRCH1, BNC2, DDHD1, HDAC4, CHL1, PLXNA4, TMEM229B, SNTB2, RBM8A, SACK1H, RAB3B, SRGAP1, ZFAND5, ARMH3, FGF12, PCGF3, TANC2, CREBZF, SLC13A3, SKI, ST8SIA2, ST8SIA3, TNRC6B, TRABD2B, EIF5,
STX3, RIMS4, CYB561D1, KDM6B, KIAA1671, SLC12A5, AQP2, CYB5B, PTGIS, PHF21A, RLIM, KMT2D, ZDHHC9, WDTC1, PLXNA1, KCNS1
